Organism: Bos taurus
Source: Gene Ontology annotations
Aspect: cellular component
Evidence codes: IBA biological aspect of ancestor

Genes annotated directly (2):
- ACVR1: part of, IBA
- ACVRL1: part of, IBA

GO term: BMP receptor complex
A protein complex that acts as a receptor for bone morphogenetic proteins (BMPs); a homo- or heterodimer of type I and/or type II BMP receptor subunits.
Identifier: GO:0070724
Synonyms: bone morphogenetic protein receptor complex
Parent terms: is a plasma membrane signaling receptor complex
